NADH metabolic process (GO:0006734)
Danio rerio, FishEnrichr library GO Biological Process GeneRIF Predicted zscore

Set type: genes predicted for the term from their co-expression with genes already linked to it

Genes (73):
ahr2, aqp4, arl13b, bbs7, bmp2a, calr, casp3a, casp8, cd180, cldnb, cxcl8a, cxcl8b.1, cyp21a2, dlx3b, dnaaf11, dzip1l, elovl7b, emx2, fam49a, fhl1b, fli1rs, foxg1a, foxq1a, foxq1b, fxyd3,
gadd45aa, gcm2, gnb1a, grhl1, grk5, hif1aa, hs3st1l2, id4, ifi30a, il1b, il6r, ildr1b, insm1a, jupa, kdm7aa, kitlga, map1b, marchf8, mcu, mef2b, mical2b, myo1ea, myo6b, ndel1b, nocta,
nox1, nqo1, odad3, optn, pax1b, pmaip1, ptbp1a, rab1ab, reep6, rgs2, sigirr, slc30a10, slc31a1, sqstm1, stim1a, sting1, tcf21, thraa, tjp3, tnfb, trib3, trpm7, xbp1
